GO term: insulin receptor recycling
Species: Macaca mulatta
Database: Gene Ontology annotations
Description: The process that results in the return of an insulin receptor to an active state at the plasma membrane. An active state is when the receptor is ready to receive an insulin signal. Internalized insulin receptors can be recycled to the plasma membrane or sorted to lysosomes for protein degradation.
Identifier: GO:0038020
Parent terms: is a receptor recycling; part of positive regulation of insulin receptor signaling pathway
Aspect: biological process
Evidence codes: IEA electronic annotation

Genes annotated directly (2):
- PTPN1 (protein tyrosine phosphatase non-receptor type 1): involved in, IEA
- SORL1 (sortilin related receptor 1): involved in, IEA
